lead ion binding
Macaca mulatta, Gene Ontology annotations

Binding to lead (Pb) ions.

Identifier: GO:0032791
Parent terms: is a metal ion binding
Aspect: molecular function
Evidence codes: IEA electronic annotation

Genes annotated directly (1):
- PLSCR3 (phospholipid scramblase 3): enables, IEA
